Organism: Rattus norvegicus
Source: Gene Ontology annotations
Aspect: biological process
Evidence codes: ISO sequence orthology

Genes annotated directly (1):
- Nkx2-5 (NK2 homeobox 5): involved in, ISO

Further genes annotated to more specific terms (2):
Gata4, Nsd2

GO term: septum secundum development
The progression of the septum secundum over time, from its initial formation to the mature structure.
Identifier: GO:0003285
Parent terms: is a atrial septum development
Child terms with annotated genes: atrial septum secundum morphogenesis (2)
